Situs ambiguous
Homo sapiens, DisGeNET, curated associations

UMLS: C1167664
Class: Congenital Abnormality

Associated genes (9):
- ACVR2B (activin A receptor type 2B): score 0.30; ORPHANET; 0 papers
- DNAH9 (dynein axonemal heavy chain 9): score 0.30; ORPHANET; 1 papers
- NODAL (nodal growth differentiation factor): score 0.30; ORPHANET; 1 papers
- LEFTY2 (left-right determination factor 2): score 0.30; ORPHANET; 0 papers
- ZIC3 (Zic family zinc finger 3): score 0.30; ORPHANET; 0 papers
- CFC1 (cryptic, EGF-CFC family member 1): score 0.30; ORPHANET; 1 papers
- MMP21 (matrix metallopeptidase 21): score 0.30; ORPHANET; 1 papers
- PKD1L1 (polycystin 1 like 1, transient receptor potential channel interacting): score 0.30; ORPHANET; 1 papers
- CFAP53 (cilia and flagella associated protein 53): score 0.30; ORPHANET; 1 papers
